Organism: Homo sapiens
Source: miEAA, GO Annotations indirect mature

microRNAs (271):
hsa-miR-10b-5p, hsa-miR-17-5p, hsa-miR-4284, hsa-miR-377-5p, hsa-miR-1250-3p, hsa-miR-93-5p, hsa-let-7e-5p, hsa-miR-1306-5p, hsa-miR-410-3p, hsa-miR-4458, hsa-miR-8062, hsa-miR-944, hsa-miR-615-3p, hsa-miR-3919, hsa-miR-548am-5p, hsa-miR-4797-5p, hsa-miR-5008-5p, hsa-miR-548at-5p, hsa-miR-4282, hsa-miR-618, hsa-miR-4433a-3p, hsa-miR-548ak, hsa-miR-26a-5p, hsa-miR-30e-3p, hsa-miR-655-3p,
hsa-miR-506-3p, hsa-miR-3163, hsa-miR-660-3p, hsa-miR-4755-3p, hsa-miR-202-3p, hsa-miR-548c-3p, hsa-miR-548av-5p, hsa-miR-34b-5p, hsa-miR-548s, hsa-miR-5696, hsa-miR-2682-5p, hsa-miR-6512-3p, hsa-miR-4280, hsa-miR-4295, hsa-miR-6847-5p, hsa-miR-3927-3p, hsa-miR-939-3p, hsa-miR-877-3p, hsa-miR-24-3p, hsa-miR-34c-5p, hsa-miR-6080, hsa-miR-548d-5p, hsa-miR-1255a, hsa-let-7b-5p, hsa-miR-5011-5p,
hsa-miR-409-3p, hsa-miR-205-3p, hsa-miR-6083, hsa-miR-6832-5p, hsa-miR-548ap-5p, hsa-miR-224-5p, hsa-miR-548k, hsa-miR-3942-3p, hsa-miR-5700, hsa-let-7c-5p, hsa-miR-3667-3p, hsa-miR-6853-3p, hsa-miR-375-3p, hsa-miR-1266-3p, hsa-miR-5583-5p, hsa-miR-4781-3p, hsa-miR-197-3p, hsa-miR-4478, hsa-miR-6732-3p, hsa-miR-4252, hsa-miR-1180-3p, hsa-miR-484, hsa-miR-4500, hsa-miR-6849-3p, hsa-miR-1247-3p,
hsa-miR-155-5p, hsa-miR-369-3p, hsa-miR-128-3p, hsa-miR-6890-3p, hsa-miR-379-5p, hsa-miR-548a-5p, hsa-miR-548bb-5p, hsa-miR-3129-3p, hsa-miR-1304-3p, hsa-miR-98-5p, hsa-miR-4760-3p, hsa-miR-4435, hsa-miR-5692c, hsa-miR-6833-3p, hsa-miR-132-3p, hsa-miR-548ay-5p, hsa-miR-6778-3p, hsa-miR-6720-5p, hsa-miR-3681-3p, hsa-miR-548i, hsa-miR-3121-3p, hsa-miR-219b-3p, hsa-miR-20a-5p, hsa-miR-30a-3p, hsa-miR-3922-3p,
hsa-miR-10a-5p, hsa-miR-499b-3p, hsa-miR-4486, hsa-miR-7977, hsa-miR-6831-5p, hsa-miR-6820-5p, hsa-miR-6847-3p, hsa-miR-3929, hsa-miR-1976, hsa-miR-548ae-5p, hsa-miR-664b-3p, hsa-miR-3652, hsa-miR-3691-3p, hsa-miR-27a-3p, hsa-miR-142-3p, hsa-miR-5697, hsa-miR-8076, hsa-miR-4430, hsa-miR-4307, hsa-miR-4774-3p, hsa-miR-216a-3p, hsa-miR-4537, hsa-miR-1285-5p, hsa-miR-4772-3p, hsa-miR-759,
hsa-miR-1277-5p, hsa-miR-6500-3p, hsa-miR-122b-5p, hsa-miR-4722-3p, hsa-miR-548c-5p, hsa-miR-874-5p, hsa-miR-130a-3p, hsa-miR-646, hsa-miR-33a-3p, hsa-miR-499a-3p, hsa-miR-4314, hsa-miR-3926, hsa-miR-6086, hsa-miR-29a-3p, hsa-let-7i-5p, hsa-miR-6890-5p, hsa-miR-548y, hsa-let-7a-5p, hsa-miR-301b-3p, hsa-miR-6721-5p, hsa-miR-7704, hsa-miR-6727-3p, hsa-miR-411-5p, hsa-miR-4328, hsa-miR-612,
hsa-let-7g-5p, hsa-miR-4701-5p, hsa-miR-191-3p, hsa-miR-3187-5p, hsa-miR-548j-5p, hsa-miR-196b-5p, hsa-miR-381-5p, hsa-miR-374c-5p, hsa-miR-378g, hsa-miR-6884-5p, hsa-miR-601, hsa-miR-370-5p, hsa-miR-4684-5p, hsa-miR-559, hsa-miR-548ar-5p, hsa-miR-34a-5p, hsa-miR-548n, hsa-miR-1255b-5p, hsa-miR-588, hsa-miR-556-5p, hsa-miR-153-5p, hsa-miR-6809-3p, hsa-miR-4421, hsa-miR-6514-3p, hsa-miR-6818-3p,
hsa-miR-548aq-5p, hsa-miR-4704-5p, hsa-miR-664a-3p, hsa-miR-3663-3p, hsa-miR-766-3p, hsa-miR-4279, hsa-miR-214-5p, hsa-miR-193b-5p, hsa-miR-6811-3p, hsa-miR-1305, hsa-miR-6501-3p, hsa-miR-190a-3p, hsa-miR-6499-3p, hsa-miR-4451, hsa-miR-4257, hsa-miR-3176, hsa-miR-4716-5p, hsa-miR-3666, hsa-miR-4325, hsa-miR-218-5p, hsa-miR-3714, hsa-miR-6860, hsa-miR-122-5p, hsa-miR-29b-3p, hsa-miR-1297,
hsa-miR-3187-3p, hsa-miR-1303, hsa-miR-593-3p, hsa-miR-339-5p, hsa-miR-6516-5p, hsa-miR-3152-5p, hsa-miR-6513-3p, hsa-miR-449c-5p, hsa-miR-548au-5p, hsa-miR-200a-3p, hsa-miR-3529-5p, hsa-miR-124-3p, hsa-miR-378a-5p, hsa-miR-4768-5p, hsa-miR-579-3p, hsa-miR-615-5p, hsa-miR-374b-5p, hsa-miR-4465, hsa-miR-519d-3p, hsa-miR-661, hsa-miR-548as-5p, hsa-miR-5699-3p, hsa-miR-483-5p, hsa-miR-8054, hsa-miR-498-5p,
hsa-let-7f-5p, hsa-miR-3190-5p, hsa-miR-383-3p, hsa-miR-485-5p, hsa-miR-302f, hsa-miR-548w, hsa-miR-3123, hsa-miR-301a-3p, hsa-miR-27b-3p, hsa-miR-1285-3p, hsa-miR-6747-3p, hsa-miR-374a-5p, hsa-miR-3910, hsa-miR-4671-3p, hsa-miR-548b-5p, hsa-miR-1-3p, hsa-miR-548h-5p, hsa-miR-548ad-5p, hsa-miR-6836-3p, hsa-miR-561-3p, hsa-miR-8081, hsa-miR-454-3p, hsa-miR-4680-3p, hsa-miR-20b-5p, hsa-miR-548l,
hsa-miR-548o-5p, hsa-let-7d-5p, hsa-miR-6793-3p, hsa-miR-6504-3p, hsa-miR-5692b, hsa-miR-92a-3p, hsa-miR-455-3p, hsa-miR-106b-5p, hsa-miR-548ab, hsa-miR-5699-5p, hsa-miR-129-5p, hsa-miR-6895-3p, hsa-miR-130b-3p, hsa-miR-141-3p, hsa-miR-3976, hsa-miR-483-3p, hsa-miR-30d-3p, hsa-miR-6734-3p, hsa-miR-5189-5p, hsa-miR-668-3p, hsa-miR-26b-5p

microRNA set: cellular response to interferon-alpha (GO:0035457)
